Disease: Meckel syndrome 12
Species: Mus musculus
Database: Alliance of Genome Resources disease annotations
Description: A Meckel syndrome that has material basis in a compound heterozygous mutation in the KIF14 gene on chromosome 1q31.
Identifier: DOID:0061297
Synonyms: LETHAL FETAL CEREBRORENOGENITOURINARY AGENESIS/HYPOPLASIA SYNDROME; Meckel syndrome, type 12; MKS12
Parent terms: is a autosomal recessive disease; is a Meckel syndrome; is a cystic kidney disease; is a Encephalocele
Evidence codes: IEA electronic annotation

Associated genes (1):
- Kif14 (kinesin family member 14): implicated via orthology, IEA based on KIF14 (Hsa)
